P-type sodium transporter activity
Candida albicans SC5314, Gene Ontology annotations

Enables the transfer of a solute or solutes from one side of a membrane to the other according to the reaction: ATP + H2O + Na+(in) = ADP + phosphate + Na+(out); by a phosphorylative mechanism.

Identifier: GO:0008554
Synonyms: sodium exporting ATPase activity, phosphorylative mechanism; sodium transmembrane transporter activity, phosphorylative mechanism; sodium-exporting ATPase activity, phosphorylative mechanism; sodium-translocating P-type ATPase activity
Parent terms: is a sodium ion transmembrane transporter activity; is a P-type ion transporter activity; is a ATPase-coupled monoatomic cation transmembrane transporter activity
Aspect: molecular function
Evidence codes: IBA biological aspect of ancestor

Genes annotated directly (2):
- ENA2 (Na(+)-exporting P-type ATPase): enables, IBA
- ENA21 (Ena21p): enables, IBA
